# ZNF565 (zinc finger protein 565)

Organism: Homo sapiens
Source: ChEA3 tissue library, all tissues
Content: genes co-expressed with the factor in samples of this tissue

Co-expressed genes (300):
SCGB2A2, RP5-1049G16.4, SCGB1D2, FAM218A, AC016549.1, RP11-802O23.4, ATP5PBP3, ZFAND6P1, RP3-472M2.2, SNRPGP8, WSB1, WDR45BP1, RP11-290H9.2, ATAT1, RP11-792A8.3, TCEAL1, RP11-259P15.4, BTF3L4, LRRTM4, CRYZL1, ZNF25, CYP4F23P, ZNF627, SNRPEP7, ZNF566,
PSPHP1, SUGT1, AL008723.1, RP11-835E18.4, TXNDC9, SNRPGP3, PHB1P1, ZFP14, MRFAP1L1, KRT18P65, PMS2P6, CALM2P1, MAFIP, CFAP418, YWHAQ, RP11-555K12.1, FNBP1L, INSL4, SKP1, CRMP1, NREP, TUBB2B, MLLT11, PLPP5, ZNF285,
ZNF737, DLX5, CDC42P4, TADA1, ACTL6B, BMP8A, BLCAP, MAGED1, UFSP2, EPHA5, RPL23AP14, GCSHP3, CTTN, SNRPEP3, SRP9, WNK3, AC011043.2, AC011841.1, MRPL44, CXADR, VPS41, DYNC1I2, ZNF525, RP11-17M15.2, ZNF19,
RP11-244E17.1, TPT1P13, ENO2, AC011295.1, TUBA1A, MARCHF5, RTN4R, AC009506.2, NYAP2, ACTL11P, DLX1, USP11, COX7BP2, FXYD6, CTD-2331H12.5, AC004692.5, JAKMIP2, ZNF195, AC024060.1, NDUFAF4P3, ATXN7L3B, MYNN, CSTPP1, RHOQP3, PPIAP2,
IAH1, HSD17B14, KLHL28, TMEM125, ARMC10P1, ZNF91, FBXO3, H3-3B, TMEM128, PCDH8, LIN7C, PAIP2B, ERLEC1P1, TACR2, CERS5, METTL6, IFT43, ENTPD3, ZNF559-ZNF177, RP11-49K24.6, MAPK1IP1L, RP1-191J18.65, ATP6V1G1, CEP15, AMZ2P1,
CDC42, RUNX1T1, CALM2, CTD-3006G17.2, RPL36AP53, TUBB2A, GNG2, SENP5, BBS7, COG6, KMT2E, TRAV39, ZNF878, ZC3H14, COMMD5, MTSS1, ZNF706, PAFAH1B3, TUBB8P8, NDUFS2, RP11-454F8.2, CHP1, KRT8P10, KIAA1586, AASDH,
AC007679.4, ZNF226, GOLGA8UP, RAB33B, SRP19, MAP2, PRPH2, RP11-155G14.5, MORF4L1, STMN1, TERF2IP, SLC32A1, RAE1, DPYSL5, ELOVL6, HMGB3P6, SFR1, OSGEPL1, BNIP3P22, RP5-1061H20.3, FRG1BP, HERPUD1, CTD-2102P23.1, TTC8, TRIM36,
C11orf71, GGNBP1, IFT70B, UBE2Q2P6, FDFT1, THAP5, RP11-318K12.3, NECAP1, ZNF529, DNAJA1, SHTN1, ZNF776, RAB28P5, PRIM1, HSDL1, RP11-886H22.1, ZNF225, ZNF568, COMMD2, ZNF675, ARRDC3, TMEM263, RPS4XP9, ZFP2, C18orf32,
ZNF160, GET1, MAGED4B, SSBP2, QRICH1, CH17-39B16.2, GSTA4, NAP1L3, ZNF84, RP1-76C18.1, RNF113A, SELENOT, MTHFD1P1, TRAPPC13P1, OR2A9P, RPL21P126, RFPL1, RANBP17, EIF4BP9, RTN1, FAM110B, VCPKMT, LYRM1, DNAJA2, MFSD6L,
REEP1, LNPK, MAPK10, PAFAH1B2, RP3-486I3.4, AC000041.10, XRCC4, USP41P, JPT1, CDK4P1, KRT18P48, ESD, MPPED2, LEPROTL1, SST, PAPSS1, IER3IP1, PTS, PKIA, SAR1A, BEX1, PJA1, CFAP92, SNRPA1, RP11-583F2.1,
FGF12, ACTG1P23, RP11-656G20.1, TP53BP1, GDAP1L1, RPS2P2, SRP14, C3orf70, RPS23P5, RP11-104G3.7, DNAJC27, NRXN3, VBP1, DCTN3, RPL14P5, TUSC3, CDRT15P1, RP11-382D8.5, CARM1LP, RPS15AP16, VDAC3, ENO1P3, CTTNBP2, CBX5, KRT18P51,
DGKB, ZNF223, TMEM14A, COG1, RP11-548K12.4, GRIK1, LRRN3, RPL23AP36, SNX4, ZNF484, RP11-529H22.1, PLEKHH2, RSBN1, ELP4, PDCL3P6, PPIEL, RP5-859M6.1, SBNO1, SEC22C, POLR2K, TMEM35B, CATSPERB, PDZD7, PGK1, IP6K2
